GO term: negative regulation of interleukin-1 beta production
Species: Canis lupus familiaris
Database: Gene Ontology annotations
Description: Any process that stops, prevents, or reduces the frequency, rate, or extent of interleukin-1 beta production.
Identifier: GO:0032691
Synonyms: down regulation of interleukin-1 beta production; down-regulation of interleukin-1 beta production; downregulation of interleukin-1 beta production; negative regulation of IL-1 beta production
Parent terms: is a regulation of interleukin-1 beta production; is a negative regulation of interleukin-1 production
Regulates: negatively regulates interleukin-1 beta production
Aspect: biological process
Evidence codes: IEA electronic annotation; ISS sequence or structural similarity

Genes annotated directly (1):
- GHRL (ghrelin and obestatin prepropeptide): involved in, ISS; IEA

Genes annotated directly: involved in, IEA (9):
APOA1 ARRB2 CARD8 CPTP FFAR1 FFAR4 GLTPD2 MEFV SERPINB1
